Organism: Sus scrofa
Source: Gene Ontology annotations
Aspect: biological process
Further genes annotated only to more specific terms: 783
Evidence codes: IBA biological aspect of ancestor; IEA electronic annotation

Genes annotated directly (3):
- GGNBP2 (gametogenetin binding protein 2): involved in, IBA
- UBASH3B (ubiquitin associated and SH3 domain containing B): involved in, IBA
- INPP5D (inositol polyphosphate-5-phosphatase D): involved in, IBA

Genes annotated directly: involved in, IEA (20):
ERBB3, DDIT4, MPIG6B, KIF26A, SOCS2, DDIT4L, OVOL3, CD22, BRAP, GSK3B, TRAIP, LRRK2, NFKBIL1, OVOL2, GSK3A, ARRB1, DUSP3, SFRP5, NLRP12, HHIP

GO term: negative regulation of signal transduction
Any process that stops, prevents, or reduces the frequency, rate or extent of signal transduction.
Identifier: GO:0009968
Synonyms: down regulation of signal transduction; down-regulation of signal transduction; downregulation of signal transduction
Parent terms: is a regulation of signal transduction; is a negative regulation of cell communication; is a negative regulation of signaling; is a negative regulation of response to stimulus
Regulates: negatively regulates signal transduction
Child terms with annotated genes: negative regulation of cytokine-mediated signaling pathway (43); negative regulation of platelet-derived growth factor receptor signaling pathway (7); negative regulation of receptor guanylyl cyclase signaling pathway (3); negative adaptation of signaling pathway (10); termination of signal transduction (2); negative regulation of Wnt signaling pathway (102); negative regulation of vascular endothelial growth factor receptor signaling pathway (4); negative regulation of lipopolysaccharide-mediated signaling pathway (7); negative regulation of toll-like receptor signaling pathway (15); negative regulation of toll-like receptor 2 signaling pathway (3); negative regulation of toll-like receptor 4 signaling pathway (8); negative regulation of toll-like receptor 5 signaling pathway (1); negative regulation of fibroblast growth factor receptor signaling pathway (10); negative regulation of insulin-like growth factor receptor signaling pathway (3); negative regulation of G protein-coupled receptor signaling pathway (48); negative regulation of Notch signaling pathway (23); negative regulation of Toll signaling pathway (2); negative regulation of smoothened signaling pathway (14); negative regulation of insulin receptor signaling pathway (22); negative regulation of antigen receptor-mediated signaling pathway (26); negative regulation of neurotrophin TRK receptor signaling pathway (2); negative regulation of growth hormone receptor signaling pathway (2); negative regulation of transmembrane receptor protein serine/threonine kinase signaling pathway (72); negative regulation of GDF15-GFRAL signaling pathway (1); extracellular negative regulation of signal transduction (1); negative regulation of glutamate receptor signaling pathway (1); negative regulation of vascular endothelial growth factor signaling pathway (7); negative regulation of signal transduction in absence of ligand (8); negative regulation of ERBB signaling pathway (14); negative regulation of hepatocyte growth factor receptor signaling pathway (1); negative regulation of intracellular signal transduction (450); negative regulation of receptor signaling pathway via STAT (14); negative regulation of CD40 signaling pathway (2); negative regulation of integrin-mediated signaling pathway (2); negative regulation of apoptotic signaling pathway (107)
